regulation of mammary gland epithelial cell proliferation (GO:0033599)
Homo sapiens, miEAA, GO Annotations indirect mature

microRNAs (22):
hsa-miR-100-5p hsa-miR-1226-3p hsa-miR-1587 hsa-miR-1911-3p hsa-miR-192-5p hsa-miR-210-3p hsa-miR-215-5p hsa-miR-218-5p hsa-miR-25-3p hsa-miR-3147 hsa-miR-324-5p hsa-miR-3620-5p hsa-miR-4259 hsa-miR-4437 hsa-miR-4537 hsa-miR-4670-3p hsa-miR-4674 hsa-miR-4733-3p hsa-miR-505-5p hsa-miR-634 hsa-miR-8060 hsa-miR-92b-3p
